glucosamine-6-phosphate deaminase activity
Xenopus tropicalis, Gene Ontology annotations

Catalysis of the reaction: D-glucosamine 6-phosphate + H2O = beta-D-fructose 6-phosphate + NH4.

Identifier: GO:0004342
Parent terms: is a deaminase activity
Aspect: molecular function
Evidence codes: IBA biological aspect of ancestor; IEA electronic annotation

Genes annotated directly (2):
- gnpda2 (glucosamine-6-phosphate deaminase 2): enables, IEA; IBA
- gnpda1 (glucosamine-6-phosphate deaminase 1): enables, IEA; IBA
